GOBP_RESPONSE_TO_PROLACTIN
Mus musculus, MSigDB 2026.2.Mm, GO biological process

response to prolactin

Exact source: GO:1990637

Members (6):
Abcg2, Akr1c18, Eef2k, Fos, Gnrh1, Jun
